# selective IgG deficiency disease

Organism: Danio rerio
Source: Alliance of Genome Resources disease annotations
Evidence codes: IEA electronic annotation

A dysgammaglobulinemia that is characterized by isolated deficiency of an IgG subclass, normal total IgG levels, and subsequent increased susceptibility to recurrent infections, atopic disease, and autoimmune conditions.

Associated genes (2):
- ifng1r (interferon gamma related): marker via orthology, IEA based on IFNG (Hsa)
- ifng1 (interferon gamma 1): marker via orthology, IEA based on IFNG (Hsa)

Identifier: DOID:14176
Synonyms: IgG Deficiencies; IgG Deficiency; immunoglobin G subclass deficiency; selective deficiency of IgG; selective IgG Immunodeficiency; selective immunoglobulin G deficiency
Parent terms: is a dysgammaglobulinemia
